Organism: Homo sapiens
Source: Harmonizome dataset CTD Gene-Chemical Interactions
Set type: chemical
Association: gene-chemical associations by manual literature curation
Measurement: association by literature curation

Genes (11):
- CHRNA3 (cholinergic receptor nicotinic alpha 3 subunit)
- CHRNA4 (cholinergic receptor nicotinic alpha 4 subunit)
- CHRM2 (cholinergic receptor muscarinic 2)
- CHRM3 (cholinergic receptor muscarinic 3)
- CHRM4 (cholinergic receptor muscarinic 4)
- CHRNB4 (cholinergic receptor nicotinic beta 4 subunit)
- HEXB (hexosaminidase subunit beta)
- CHRM1 (cholinergic receptor muscarinic 1)
- CHRNA7 (cholinergic receptor nicotinic alpha 7 subunit)
- CHRM5 (cholinergic receptor muscarinic 5)
- CHRNB2 (cholinergic receptor nicotinic beta 2 subunit)

Gene list: Vecuronium Bromide
The organic bromide salt of a 5alpha-androstane compound having 3alpha-acetoxy-, 17beta-acetoxy-, 2beta-piperidinino- and 16beta-N-methylpiperidinium substituents. (Chemical Entities of Biological Interest Ontology, CHEBI_9940)
Link: http://ctdbase.org/detail.go?type=chem&acc=D014673
